Organism: Homo sapiens
Source: Gene Ontology annotations
Aspect: molecular function
Evidence codes: IBA biological aspect of ancestor; IDA direct assay; IEA electronic annotation; ISS sequence or structural similarity

Genes annotated directly (5):
- ADORA2B: enables, IEA; IBA
- ADORA1: enables, IEA; IBA; ISS PMID:11390975
- ADORA3: enables, IDA (has input GNAI1; part of adenylate cyclase-inhibiting G protein-coupled receptor signaling pathway) PMID:33472058; IDA PMID:39511145; IDA (has input GNAI1; part of adenylate cyclase-inhibiting G protein-coupled receptor signaling pathway) PMID:40825947; IDA (has input GNAI1; part of adenylate cyclase-inhibiting G protein-coupled receptor signaling pathway) PMID:9837869; 2 more
- P2RY12 (purinergic receptor P2Y12): enables, IEA
- ADORA2A: enables, IDA PMID:21393508; IDA PMID:21593763; IEA; IBA

GO term: G protein-coupled adenosine receptor activity
Combining with adenosine and transmitting the signal across the membrane by activating an associated G-protein; promotes the exchange of GDP for GTP on the alpha subunit of a heterotrimeric G-protein complex.
Identifier: GO:0001609
Synonyms: adenosine receptor activity, G protein coupled; adenosine receptor activity, G-protein coupled; G protein coupled adenosine receptor activity; G-protein coupled adenosine receptor activity; P1 receptor
Parent terms: is a G protein-coupled receptor activity
